Organism: Homo sapiens
Source: Enrichr library Azimuth 2023
Set type: marker genes of a cell type
Resource: https://azimuth.hubmapconsortium.org/

Genes (9):
- GLIS1 (GLIS family zinc finger 1)
- PLA2G2A (phospholipase A2 group IIA)
- GNG12 (G protein subunit gamma 12)
- GPR153 (G protein-coupled receptor 153)
- ARHGEF10L (Rho guanine nucleotide exchange factor 10 like)
- CYP4X1 (cytochrome P450 family 4 subfamily X member 1)
- PDPN (podoplanin)
- EPHB2 (EPH receptor B2)
- CYP4B1 (cytochrome P450 family 4 subfamily B member 1)

Gene list: Tonsil-L2-FDC Multiome
